nuclear type mitochondrial complex I deficiency 15
Xenopus laevis, Alliance of Genome Resources disease annotations

A nuclear type mitochondrial complex I deficiency that has material basis in homozygous or compound heterozygous mutation in the NDUFAF4 gene on chromosome 6q16.1.

Identifier: DOID:0112077
Synonyms: MC1DN15; NDUFAF4-related condition
Parent terms: is a autosomal recessive disease; is a nuclear type mitochondrial complex I deficiency
Evidence codes: IEA electronic annotation

Associated genes (1):
- ndufaf4.L (NADH:ubiquinone oxidoreductase complex assembly factor 4 L homeolog): implicated via orthology, IEA based on NDUFAF4 (Hsa)
